# Eclabion

Organism: Homo sapiens
Source: DisGeNET, all sources
Class: Finding

Score 0.1 to 0.3 (6):
- NFIX (nuclear factor I X)
- TGM1 (transglutaminase 1)
- MAN1B1 (mannosidase alpha class 1B member 1)
- ABCA12 (ATP binding cassette subfamily A member 12)
- ABHD5 (abhydrolase domain containing 5, lysophosphatidic acid acyltransferase)
- RIN2 (Ras and Rab interactor 2)

UMLS: C3550430
